Organism: Sus scrofa
Source: Gene Ontology annotations
Aspect: molecular function
Evidence codes: IBA biological aspect of ancestor; IEA electronic annotation; ISS sequence or structural similarity

Genes annotated directly (2):
- MYOD1 (myogenic differentiation 1): enables, IEA; ISS
- TP53 (tumor protein p53): enables, ISS; IBA

Genes annotated directly: enables, IEA (40):
ATF2, ATF4, BMI1, CHD7, DHX9, DNMT1, E2F4, EGR1, EHMT2, ERCC1, ERCC4, FOSL1, FOXC1, FOXC2, GLI2, GTF2B, GTF2F1, IKZF3, IRF3, ISL1, KDM1A, L3MBTL2, LHX3, MECP2, MED1,
NIPBL, NR3C1, NRL, NUP98, POU4F2, RBL1, RBL2, SETDB1, STAT5A, SUZ12, TRIM28, ZC3H4, ZNF304, ZNF609, ZNF750

Genes annotated directly: enables, IBA; IEA (4):
- TP63 (tumor protein p63)
- TAF10 (TATA-box binding protein associated factor 10)
- WDR13 (WD repeat domain 13)
- LOC102165761 (heterogeneous nuclear ribonucleoprotein U)

Genes annotated directly: enables, IBA (4):
- MORF4L2 (mortality factor 4 like 2)
- PCGF1 (polycomb group ring finger 1)
- PCGF2 (polycomb group ring finger 2)
- TP73 (tumor protein p73)

GO term: promoter-specific chromatin binding
Binding to a section of chromatin that is associated with gene promoter sequences of DNA.
Identifier: GO:1990841
Parent terms: is a chromatin binding
